GO term: DNA-templated DNA replication
Species: Candida albicans SC5314
Database: Gene Ontology annotations
Description: A DNA replication process that uses parental DNA as a template for the DNA-dependent DNA polymerases that synthesize the new strands.
Identifier: GO:0006261
Synonyms: DNA-dependent DNA replication
Parent terms: is a DNA replication
Child terms with annotated genes: mitochondrial DNA replication (5); DNA replication, synthesis of primer (2); DNA replication initiation (27); DNA strand elongation involved in DNA replication (21); DNA replication termination (1); cell cycle DNA replication (42); DNA-templated DNA replication maintenance of fidelity (25)
Aspect: biological process
Evidence codes: IBA biological aspect of ancestor

Genes annotated directly: involved in, IBA (11):
CAALFM_C103260WA, CAALFM_C106630WA, CAALFM_C208740WA, DPB2, HFL1, IPI3, POL3, RFC2, RFC3, RFC4, RFC5

Further genes annotated to more specific terms (66):
CAALFM_C703850WA, POL2, CDC7, DPB4, CAALFM_CR00060CA, DNA2, CAALFM_C305010CA, CAALFM_C107260CA, CAALFM_C201240CA, ORC5, CAALFM_C107490CA, MPH1, CAALFM_C205220CA, POL32, CAALFM_C208380CA, CAALFM_CR03340CA, CAALFM_C700840CA, RNH35, RFC1, PSF1, ORC4, CAALFM_C603260WA, CAALFM_C600540WA, CDC47, RPN10,
CAALFM_C300830CA, CAALFM_C600770CA, POL30, POL1, CDC6, CAALFM_C505350WA, CAALFM_C602880WA, RAD52, MCM6, RNH1, MCM2, CAC2, RFA1, ORC1, PPS1, RAD50, CDC46, CAALFM_CR10180WA, SMT3, PSF3, CAALFM_C306630WA, GCF1, MCM3, CAALFM_C400460CA, CTF18,
CAALFM_C304740CA, CSM3, PRI2, CAALFM_C105800CA, SCM3, CDC45, MMS22, PIF1, CAALFM_C112840WA, ORC3, CDC54, YBL053, CAALFM_C601550CA, RAD51, HYS2, PSF2
